Organism: Danio rerio
Source: Gene Ontology annotations
Aspect: biological process
Evidence codes: ISS sequence or structural similarity

Genes annotated directly (2):
- nudt21 (nudix hydrolase 21): involved in, ISS
- rbm24a (RNA binding motif protein 24a): involved in, ISS

Further genes annotated to more specific terms (6):
- bloc1s2 (biogenesis of lysosomal organelles complex 1 subunit 2)
- ddx46 (DEAD-box helicase 46)
- jag1a (jagged canonical Notch ligand 1a)
- npas4l (neuronal PAS domain protein 4 like)
- supt5h (SPT5 homolog, DSIF elongation factor subunit)
- tnfrsf1b (tumor necrosis factor receptor superfamily, member 1B)

GO term: positive regulation of stem cell differentiation
Any process that activates or increases the frequency, rate or extent of stem cell differentiation.
Identifier: GO:2000738
Parent terms: is a positive regulation of cell differentiation; is a regulation of stem cell differentiation
Regulates: positively regulates stem cell differentiation
Child terms with annotated genes: positive regulation of hematopoietic stem cell differentiation (6)
